HMG-CoA reductase (HMGCR)
Therapeutic Target Database, successful target

Gene: HMGCR
Synonyms: 3-hydroxy-3-methylglutaryl-coenzyme A reductase
Class: CH-OH donor oxidoreductase
EC number: EC 1.1.1.34
Function: Transmembrane glycoprotein that is the rate-limiting enzyme in cholesterol biosynthesis as well as in the biosynthesis of nonsterol isoprenoids that are essential for normal cell function including ubiquinone and geranylgeranyl proteins.

Drugs by highest clinical status
Approved: Atorvastatin (inhibitor); Pravastatin (inhibitor); Cerivastatin (inhibitor); TOCOTRIENOL (inhibitor); Crestor/TriLipix (inhibitor); Lovastatin (inhibitor); Fluvastatin (inhibitor); PITAVASTATIN CALCIUM (inhibitor); Simvastatin (inhibitor); Rosuvastatin (inhibitor); Aspirin (inhibitor); Teriflunomide (inhibitor)
Phase 4: LAROPIPRANT (inhibitor)
Phase 3: Premarin/Pravachol (modulator)
Phase 2: XZK-monascus (modulator); CRILVASTATIN (inhibitor)
Phase 1: NCX-6560 (inhibitor)
Patented: PMID27537201-Compound-Figure15a (inhibitor); PMID27537201-Compound-Figure13b (inhibitor); Quinoline derivative 17 (inhibitor); Hexahydro naphthalene derivative 3 (inhibitor); Sterol derivative 1 (inhibitor); Atorvastatin lactole derivative 1 (inhibitor); Poly-substituted azoles statin lactone derivative 2 (inhibitor); Lactol derivative 1 (inhibitor); Lactol derivative 2 (inhibitor); Poly-substituted miazine derivative 1 (inhibitor); PMID27537201-Compound-Figure13c (inhibitor); Pitavastatin derivative 1 (inhibitor); Pravastatin derivative 1 (inhibitor); Hexahydro naphthalene derivative 1 (inhibitor); 2-cyclopropyl-4-substituted-phenoxy-quinoline derivative 1 (inhibitor); Hexahydro naphthalene derivative 2 (inhibitor); Sterol derivative 3 (inhibitor); Quinoline derivative 16 (inhibitor); Poly-substituted azoles statin lactone derivative 1 (inhibitor); PMID27537201-Compound-Figure17 (inhibitor); PMID27537201-Compound-Figure15b (inhibitor); Quinoline derivative 1 (inhibitor); PMID27537201-Compound-Figure11 (inhibitor); Sterol derivative 2 (inhibitor)
Discontinued in Phase 3: Dalvastatin (inhibitor)
Discontinued in Phase 2: RBx10558 (inhibitor); BMY-21950 (inhibitor); Bervastatin (inhibitor); GLENVASTATIN (inhibitor)
Discontinued in Phase 1: PF-3052334 (inhibitor)
Terminated: CP-83101 (inhibitor); SR12813 (modulator); BMY-22089 (inhibitor); Mevastatin (antagonist); SQ-33600 (inhibitor); GT-16-239 (modulator)
Investigative: PMID17574411C41 (inhibitor); PMID8246233C5ab (inhibitor); PMID1656041C4ff (inhibitor); PMID17574412C33 (inhibitor); PMID1992149C13 (inhibitor); PMID2231594C3k (inhibitor); FPYVAE peptide (inhibitor); PMID1895299C1 (inhibitor); 6-hydroxy-7,9-octadecadiynoic acid (inhibitor); PMID2296036C4i (inhibitor); PMID2231594C3u (inhibitor); PMID1992149C9 (inhibitor); PMID2153213C2c (inhibitor); PMID1895299C4p (inhibitor); BPL-001 (inhibitor); PMID18412317C13b (inhibitor); GFPDGG (inhibitor); PMID2153213C1e (inhibitor); (R)-Mevalonate (inhibitor); o-hydroxyatorvastatin (inhibitor); MT-001 (modulator); NCX-1067 (modulator); PMID2153213C2d (inhibitor); PMID2296036C2t (inhibitor); PMID8426367C18 (inhibitor); PMID2153213C13b (inhibitor); PMID1656041C11dd (inhibitor); PMID1875346C18 (inhibitor); PMID15686906C17 (inhibitor); PMID8246234C3h (inhibitor); 3-(1,3 dodecadiynyl)-6-oxiranebutanoic acid (inhibitor); DFGYVAE (inhibitor); 7,9-tetradecadiynoic acid (inhibitor); 9-octadecynoic acid (inhibitor); PMID2153213C13g (inhibitor); (E)-octadecan-9-ynoic acid (inhibitor); GLPTGG (inhibitor); GFPEGG (inhibitor); 7,9-octadecadiynoic acid (inhibitor); (E)-5-octadecen-7,9-diynoic acid (inhibitor); (Z)-7-octedecan-9-ynoic acid (inhibitor); PMID8246237C18t (inhibitor); PMID1992138C8b (inhibitor); PMID2153213C2f (inhibitor); PMID17574411C42 (inhibitor); 5-ketodihydromevinolin (inhibitor); PMID2296036C4d (inhibitor); 3-Hydroxy-3-Methyl-Glutaric Acid (inhibitor); PMID2909732C7 (inhibitor); PMID2296027C25 (inhibitor); PMID7932551C9 (inhibitor); PMID18072721C50 (inhibitor); PMID1895299C6v (inhibitor); PMID1656041C11nn (inhibitor); PMID2231594C3j (inhibitor); PMID19502059C25d (inhibitor); PMID8246233C35 (inhibitor); (Z)-5-octadecen-7,9-diynoic acid (inhibitor); PMID2296036C2g (inhibitor); PMID1656041C11ff (inhibitor)
Investigative: PMID18155906C16f (inhibitor); PMID17560788C29f (inhibitor); Brutieridin (inhibitor); PMID15686906C29 (inhibitor); PMID2153213C1a (inhibitor); PMID1656041C74 (inhibitor); PMID2153213C1f (inhibitor); PMID8246233C28 (inhibitor); GFPTGG (inhibitor); PMID1656041C11jj (inhibitor); PMID2231594C3q (inhibitor); PMID1527791C29 (inhibitor); Statin (modulator); PMID1656041C4rr (inhibitor); GLPDGG peptide (inhibitor); F(4-Fluoro)VAE (inhibitor); rawsonol (modulator); PMID2296027C29 (inhibitor); 1,4-Dithiothreitol (inhibitor); Coenzyme A (inhibitor); 2'-Monophosphoadenosine 5'-Diphosphoribose (inhibitor); Nicotinamide-Adenine-Dinucleotide (inhibitor)
